Drug targets in DrugBank (Homo sapiens), drug, status and target genes

3,6,9,12,15-PENTAOXATRICOSAN-1-OL (experimental): DHODH
3-({[3,5-DIFLUORO-3'-(TRIFLUOROMETHOXY)BIPHENYL-4-YL]AMINO}CARBONYL)THIOPHENE-2-CARBOXYLIC ACID (experimental): DHODH
3-{[(3-FLUORO-3'-METHOXYBIPHENYL-4-YL)AMINO]CARBONYL}THIOPHENE-2-CARBOXYLIC ACID (experimental): DHODH
5-Carbamoyl-1,1':4',1''-terphenyl-3-carboxylic acid (experimental): DHODH
5-methyl-N-[4-(trifluoromethyl)phenyl][1,2,4]triazolo[1,5-a]pyrimidin-7-amine (experimental): DHODH
Atovaquone (approved): DHODH
Brequinar (experimental): DHODH
Brequinar Analog (experimental): DHODH
Manitimus (status not stated): DHODH
N-anthracen-2-yl-5-methyl[1,2,4]triazolo[1,5-a]pyrimidin-7-amine (experimental): DHODH
Orotic acid (status not stated): DHODH
SC12267 (status not stated): DHODH
UNDECYLAMINE-N,N-DIMETHYL-N-OXIDE (experimental): DHODH
Vidofludimus (status not stated): DHODH
1-Guanidinium-7-Aminoheptane (experimental): DHPS
2,4,6-Triaminoquinazoline (experimental): DHRS4L1
METHYL 1-(4-{[(2,4-DIAMINOPTERIDIN-6-YL)METHYL](METHYL)AMINO}BENZOYL)PIPERIDINE-4-CARBOXYLATE (experimental): DHRS4L1
METHYL 1-(4-{[(2,4-DIAMINOPTERIDIN-6-YL)METHYL]AMINO}BENZOYL)PIPERIDINE-4-CARBOXYLATE (experimental): DHRS4L1
Matairesinol (experimental): DHRS4L2
Iopodic acid (approved, withdrawn): DIO3
Ataluren (approved): DMD
Drisapersen (experimental, withdrawn): DMD
Golodirsen (approved): DMD
Bisindolylmaleimide VIII (experimental): DMPK, PDPK1
Dornase alfa (approved): DNASE1
Antroquinonol (status not stated): DNMT1
Azacitidine (approved): DNMT1
Decitabine (approved): DNMT1, DNMT3A, DNMT3B, HDAC1
Flucytosine (approved): DNMT1
Fluorocyclopentenylcytosine (status not stated): DNMT1
Guadecitabine (status not stated): DNMT1
MG98 (status not stated): DNMT1
Palifosfamide (status not stated): DNMT1
2',3'-Dideoxyadenosine triphosphate (experimental): DNTT
Pinometostat (status not stated): DOT1L
Cilastatin (approved): DPEP1
S-adenosyl-L-homocysteine (experimental): DPH5, HNMT, GNMT, TRDMT1, GAMT, PCMT1, COMTD1, DNMT3B, PNMT, PRMT1, PRMT3, SETD7
(1S)-2-[(2S,5R)-2-(AMINOMETHYL)-5-ETHYNYLPYRROLIDIN-1-YL]-1-CYCLOPENTYL-2-OXOETHANAMINE (experimental): DPP4
(1S)-2-[(2S,5R)-2-(AMINOMETHYL)-5-PROP-1-YN-1-YLPYRROLIDIN-1-YL]-1-CYCLOPENTYL-2-OXOETHANAMINE (experimental): DPP4
(1S,2R,5S)-5-[3-(TRIFLUOROMETHYL)-5,6-DIHYDRO[1,2,4]TRIAZOLO[4,3-A]PYRAZIN-7(8H)-YL]-2-(2,4,5-TRIFLUOROPHENYL)CYCLOHEXANAMINE (experimental): DPP4
